Organism: Homo sapiens
Source: ChEA3 tissue library, other lower GI
Content: genes co-expressed with the factor in samples of this tissue

Co-expressed genes (300):
RP11-467L19.11, ZSCAN5C, RP11-21C4.5, MRGPRX4, NACAP5, RP11-329N22.2, PPIAL4D, SGO1P2, OR7E109P, OR7K1P, GS1-388B5.3, RP11-296O14.1, AC009506.2, AC111200.7, TRBV18, B3GNT2P1, AC015922.5, OOSP2, TAS2R38, C1QL4, BCLAF1P2, KATNBL1P2, RP11-340I6.5, NDUFS5P1, RP11-763B22.11,
ELOBP4, MTND6P3, RP11-54I5.1, LRIT2, GRAMD4P3, PRAMEF15, PRAMEF25, PDCL3P7, RP11-253I19.4, RPSAP35, RPL29P32, RP1-197J16.2, RP11-60C6.3, RP11-377D9.1, RP11-174O3.4, SSU72L2, RP11-764I5.1, FABP5P10, CTC-232P5.4, CTD-2312P21.1, CTD-2110K23.1, ABC7-42418200C9.1, PKMP1, RP11-254A17.1, RP11-173A8.2,
CT62, GBX1, RP11-274J2.1, AC092106.2, IGSF21, RPL21P111, RP1-138B7.4, RPL36AP45, TMEM212, SRSF9P1, RP3-363L9.1, KCNT1, ST13P19, HMGB2P1, BP-2168N6.1, RPL7P58, ANP32D, UPK3BP1, CTD-2323K18.2, PRDX2P1, AC017078.1, RP11-549B18.3, RPL21P66, MYL12BP1, TPRX1,
RP11-1042B17.1, UBQLN4P1, RP11-248J23.5, FBXW12, RP11-530N7.2, RPL7P38, SALL3, THRSP, AC104843.3, AC013268.3, CCDC116, AC016772.4, RP11-543B16.1, PPIAL4F, AC011513.3, RPL12P31, RP13-122B23.9, IGFL2, B3GNTL1P1, KRT8P40, NPM1P39, KRT18P65, RP3-432I18.1, POM121L8P, RP11-488C13.1,
RP13-401N8.3, RBMX2P1, SPMIP11, RAC1P1, MYADML, RPL7P6, RHD, BEND2, RP11-203I16.7, AC008132.14, KRT8P30, RPS12P28, RP3-499B10.3, RP11-236P24.1, TSSK1A, RP11-30P6.1, OR7E100P, DMRTC2, EID2B, RPGRIP1, SLED1, AIPL1, RP11-586D19.1, HNRNPA3P6, RPS3AP44,
TLCD3B, MTCYBP22, RP11-325P15.1, CTC-543D15.1, FTO, RPL36AP29, RPL35AP15, HINT1P1, KRT8P32, PPIAP17, GPR82, AC074121.4, ASS1P10, RTN3P1, RP11-16F15.2, MAPRE1P1, AC015977.5, GABRG2, RP1-13D10.2, AC004066.2, EIF5AL1, CTAGE13P, KCNG4, ZCCHC8, MIR9-1HG,
MTND4P12, RP11-731J8.1, NEUROG2, RP5-1120P11.4, AC090602.2, RP11-385M4.2, NIFKP1, RP11-227D13.2, KRT8P5, COQ10BP2, SRP19, ZCWPW2, CTC-550B14.1, AOC4P, HSPA8P16, ALDOAP1, CH17-60O17.11, IGHVII-44-2D, TMPRSS11B, CCL16, AC016724.6, RP11-172C16.4, RP11-382A20.1, FOXD4L3, CMKLR2,
RP6-218J18.2, TULP1, RP11-136I13.1, SPDYE14, AQP6, HMGB1P13, FEZF1, ANKRD20A1, ZNF619, OR10A4, AC073464.11, AC073109.2, FOXB2, AL365202.1, KRTAP10-2, METTL21A, KRT18P68, RP11-216L13.17, RP11-573D15.1, SNTG1, ZNF322P1, HMGB1P31, IARS2P1, GARIN1B, CBY3,
GAPDHP54, RP1-102G20.2, FMO3, FAM209B, RP11-680H20.1, GUSBP5, CNN2P9, RP11-142L1.3, AC074019.2, CHRNA6, IL20RB, RP11-2I17.1, LYPD5, EIF1P1, KRT8P9, RP11-793H13.12, PIGCP1, ASTL, GTF2IP11, WDR88, CCDC28A-AS1, OR7E94P, HNRNPKP4, SLC15A5, SLC26A9,
PPP1R27, KRT71, SDAD1P2, NALCN, BTBD10P2, NBPF17P, SNX5P1, RP11-781E19.1, MTCO1P25, PPP1R8P1, HSPA8P14, RP4-701O16.5, GSDMA, METTL16, VPS53, RP11-346I3.2, H1-9P, SPATA12, RP11-109L13.1, CYP51A1P3, CPSF4L, SHOX, KRT18P52, AC105339.1, RP11-347J14.4,
GPR4, RSU1P1, HMGN1P24, CYP26C1, RPL13AP2, ZNF665, USP12PY, TSSC2, TSPAN10, ATP5MGL, PDLIM1P1, RPL5P18, KRT8P14, EEF1A1P36, IGHVII-20-3, C8orf74, PEAK3, CLVS1, RP11-364B6.2, RP11-44M6.3, RP11-760D2.13, HBZP1, AC005480.1, RP11-350O14.18, NDUFB8P2,
GNAL, METTL2A, GPATCH1, AL360294.1, KB-67B5.12, GAD2, RP11-500M8.7, RPL22P11, CTC-479C5.12, RP11-506B6.7, HCAR1, RP11-295P9.2, JAKMIP1, INSL3, AC000089.3, RP11-307A17.2, RBMS2P1, CYP17A1, ZPR1, CLPSL2, MIR1915HG, RP5-859M6.1, MEPE, GFI1B, ANP32AP1

Transcription factor: DMBX1 (diencephalon/mesencephalon homeobox 1)
